# NSC59984

Organism: Homo sapiens
Source: Probes & Drugs

Targets (4):
- MAPT (microtubule associated protein tau): biochemical pActivity 4.7
- KDM4E (lysine demethylase 4E): biochemical pActivity 4.6
- RORC (RAR related orphan receptor C): biochemical pActivity 4.7
- TGR: biochemical pActivity 4.75
